Disease: Short Stature Homeobox Deficiency
Species: Homo sapiens
Database: DisGeNET, all sources
UMLS: C3897045
Class: Disease or Syndrome

Score below 0.1, mostly text-mined (8):
- GH1 (growth hormone 1)
- SHOX (SHOX homeobox)
- CYP26C1 (cytochrome P450 family 26 subfamily C member 1)
- BMP2 (bone morphogenetic protein 2)
- FBN1 (fibrillin 1)
- IGF1 (insulin like growth factor 1)
- IGF1R (insulin like growth factor 1 receptor)
- NPR2 (natriuretic peptide receptor 2)
